Organism: Arabidopsis thaliana
Source: Gene Ontology annotations
Aspect: molecular function
Evidence codes: IBA biological aspect of ancestor; IDA direct assay

Genes annotated directly (6):
- ATPI4K ALPHA (Phosphatidylinositol 3- and 4-kinase family protein): enables, IDA PMID:9712908
- D6PK (D6 protein kinase): enables, IDA PMID:27251533
- PDV1 (plastid division1): enables, IDA PMID:25736058; IBA
- PDV2 (plastid division2): enables, IDA PMID:25736058; IBA
- AT2G01060 (myb-like HTH transcriptional regulator family protein): enables, IDA PMID:41332135
- EDR2 (ENHANCED DISEASE RESISTANCE 2): enables, IDA PMID:17612410

GO term: phosphatidylinositol-4-phosphate binding
Binding to phosphatidylinositol-4-phosphate, a derivative of phosphatidylinositol in which the inositol ring is phosphorylated at the 4' position.
Identifier: GO:0070273
Parent terms: is a anion binding; is a phosphatidylinositol phosphate binding
